BTB domain containing (BTBD)
Homo sapiens, HGNC gene groups

Identifier: HGNC group 861

Members (179):
ABTB1, ABTB2, ABTB3, ANKFY1, ARMC5, BACH1, BACH2, BCL6, BCL6B, BTBD1, BTBD10, BTBD16, BTBD17, BTBD18, BTBD19, BTBD2, BTBD3, BTBD6, BTBD7, BTBD8, BTBD9, CCIN, ENC1, GAN, GMCL1,
GMCL2, GZF1, HIC1, HIC2, IBTK, IVNS1ABP, KBTBD11, KBTBD12, KBTBD13, KBTBD2, KBTBD3, KBTBD4, KBTBD6, KBTBD7, KBTBD8, KCNA1, KCNA10, KCNA2, KCNA3, KCNA4, KCNA5, KCNA6, KCNA7, KCNB1, KCNB2,
KCNC1, KCNC2, KCNC3, KCNC4, KCND1, KCND2, KCND3, KCNG1, KCNG2, KCNG3, KCNRG, KCNS1, KCNS2, KCNS3, KCNV1, KCTD1, KCTD10, KCTD12, KCTD13, KCTD14, KCTD15, KCTD16, KCTD17, KCTD2, KCTD20,
KCTD21, KCTD3, KCTD4, KCTD5, KCTD6, KCTD7, KCTD8, KCTD9, KEAP1, KLHL1, KLHL10, KLHL11, KLHL12, KLHL13, KLHL14, KLHL15, KLHL17, KLHL18, KLHL2, KLHL20, KLHL21, KLHL22, KLHL23, KLHL24, KLHL25,
KLHL26, KLHL27, KLHL28, KLHL29, KLHL3, KLHL30, KLHL31, KLHL32, KLHL34, KLHL35, KLHL36, KLHL38, KLHL4, KLHL40, KLHL41, KLHL42, KLHL5, KLHL6, KLHL7, KLHL8, KLHL9, LGALS3BP, LZTR1, MYNN, NACC1,
NACC2, PATZ1, RCBTB1, RCBTB2, RHOBTB1, RHOBTB2, RHOBTB3, SHKBP1, SLX4, SPOP, SPOPL, TNFAIP1, ZBTB1, ZBTB10, ZBTB11, ZBTB12, ZBTB14, ZBTB16, ZBTB17, ZBTB18, ZBTB2, ZBTB20, ZBTB21, ZBTB22, ZBTB24,
ZBTB25, ZBTB26, ZBTB3, ZBTB32, ZBTB33, ZBTB34, ZBTB35, ZBTB37, ZBTB38, ZBTB39, ZBTB4, ZBTB40, ZBTB41, ZBTB42, ZBTB43, ZBTB44, ZBTB45, ZBTB46, ZBTB47, ZBTB48, ZBTB49, ZBTB5, ZBTB6, ZBTB7A, ZBTB7B,
ZBTB7C, ZBTB8A, ZBTB8B, ZBTB9
